Organism: Homo sapiens
Source: GTRD 20.06
Method: at least one ChIP-seq meta-cluster of the factor in the promoter, -1000 to +100 bp from the transcription start site

Bound genes (37):
- ARL6IP1 (ARL6 interacting reticulophagy regulator 1)
- ZCCHC24 (zinc finger CCHC-type containing 24)
- CCDC9 (coiled-coil domain containing 9)
- ADGRG1 (adhesion G protein-coupled receptor G1)
- ERICH6-AS1 (ERICH6 antisense RNA 1)
- ERICH6 (glutamate rich 6)
- PRR14 (proline rich 14)
- ENSG00000206828
- SLC16A5 (solute carrier family 16 member 5)
- SLC39A3 (solute carrier family 39 member 3)
- RNVU1-26 (RNA, variant U1 small nuclear 26)
- BRD7 (bromodomain containing 7)
- TBX1 (T-box transcription factor 1)
- ENSG00000270330
- KLHDC9 (kelch domain containing 9)
- AC125611.3
- RNVU1-4 (RNA, variant U1 small nuclear 4)
- SMG1 (SMG1 nonsense mediated mRNA decay associated PI3K related kinase)
- AC138811.1
- KHDC4 (KH domain containing 4, pre-mRNA splicing factor)
- AP002478.2
- ENSG00000267001
- SMARCD2 (SWI/SNF related BAF chromatin remodeling complex subunit D2)
- CACTIN (cactin, spliceosome C complex subunit)
- TSC22D4 (TSC22 domain family member 4)
- ENSG00000203804
- GAS5 (growth arrest specific 5)
- WDR24 (WD repeat domain 24)
- H2BC18 (H2B clustered histone 18)
- AC008760.2
- STAT6 (signal transducer and activator of transcription 6)
- EBAG9 (estrogen receptor binding site associated antigen 9)
- MIR5087 (microRNA 5087)
- ENSG00000267676
- ZNF200 (zinc finger protein 200)
- AC011509.1
- ENSG00000260342

Factor: THRAP3 (thyroid hormone receptor associated protein 3)
